# inositol monophosphate 3-phosphatase activity

Organism: Mus musculus
Source: Gene Ontology annotations
Aspect: molecular function
Evidence codes: IEA electronic annotation; ISO sequence orthology; ISS sequence or structural similarity

Catalysis of the reaction: 1D-myo-inositol 3-phosphate + H2O = myo-inositol + phosphate.

Genes annotated directly (2):
- Impa1 (inositol (myo)-1(or 4)-monophosphatase 1): enables, ISS; ISO; IEA
- Impa2 (inositol monophosphatase 2): enables, ISS; IEA; ISO

Identifier: GO:0052832
Parent terms: is a inositol monophosphate phosphatase activity
